GO term: regulation of gene expression
Species: Schizosaccharomyces pombe
Database: Gene Ontology annotations
Description: Any process that modulates the frequency, rate or extent of gene expression. Gene expression is the process in which a gene's coding sequence is converted into a mature gene product (protein or RNA).
Identifier: GO:0010468
Parent terms: is a regulation of macromolecule biosynthetic process
Regulates: regulates gene expression
Child terms with annotated genes: regulation of DNA-templated transcription (312); post-transcriptional regulation of gene expression (139); positive regulation of gene expression (134); negative regulation of gene expression (215); regulation of heterochromatin formation (17); epigenetic regulation of gene expression (175); regulation of RNA splicing (10); regulation of gene silencing by regulatory ncRNA (2); regulation of mRNA catabolic process (62); regulation of mitochondrial gene expression (2); regulation of rRNA processing (1)
Aspect: biological process
Further genes annotated only to more specific terms: 582
Evidence codes: IBA biological aspect of ancestor; IDA direct assay; IEA electronic annotation

Genes annotated directly (3):
- msc1 (Swr1 complex histone demethylase subunit Msc1): involved in, IBA
- cti1 (Cut3-interacting exosome subunit Cti1): involved in, IBA
- jmj3 (Lid2 complex histone demethylase H3-K36 subunit Jmj3): involved in, IBA

Genes annotated directly: involved in, IEA (15):
- abo1 (ATPase histone chaperone Abo1)
- alp5 (chromatin-remodeling complex subunit Arp4)
- cid11 (poly(A) polymerase Cid11)
- cid12 (poly(A) polymerase Cid12)
- clr3 (class 2 histone deacetylase Clr3)
- clr6 (class 1 histone deacetylase Clr6)
- hos2 (class 1 histone deacetylase Hos2)
- mis4 (adherin Mis4)
- mug24 (rrm type RNA-binding protein)
- nrd1 (RNA-binding protein Nrd1)
- rrp40 (exosome subunit Rrp40)
- rsc4 (RSC complex bromodomain subunit Rsc4)
- spt16 (histone H2A-H2B chaperone, FACT complex subunit Spt16)
- taf5 (transcription initiation factor TFIID subunit 5)
- taf6 (TATA-binding protein-associated factor TAF6)

Shown not to apply (1):
- set9 (histone lysine H4-K20 methyltransferase Set9): involved in, IDA PMID:15550243
